Disease: Cutaneous Telangiectasia and Cancer Syndrome, Familial
Species: Homo sapiens
Database: Rat Genome Database disease ontology annotations
Identifier: DOID:9002856
Synonyms: familial cutaneous telangiectasia and oropharyngeal predisposition cancer syndrome; FCTCS
Parent terms: is a telangiectasis; is a disease of cellular proliferation; is a Oropharyngeal Neoplasms; is a alopecia
Evidence codes: IAGP association of genotype and phenotype

Genes annotated directly (1):
- ATR (ATR checkpoint kinase): IAGP from OMIM; IAGP from ClinVar PMID:15987455; IAGP from ClinVar PMID:17576681; 4 more
